Organism: Homo sapiens
Source: SynGO expert annotations, shown on human orthologs

Genes annotated directly (13):
- CTNNB1 (catenin beta 1): (Intact tissue, Antibody, Electron Microscopy) PMID 8909549
- DBN1 (drebrin 1): (Intact tissue, Antibody, Electron Microscopy) PMID 17559090; (Intact tissue, Antibody, Electron Microscopy) PMID 15700273
- GNAO1 (G protein subunit alpha o1): (Intact tissue, Antibody, Electron Microscopy) PMID 34248508
- GNB5 (G protein subunit beta 5): (Intact tissue, Antibody, Electron Microscopy) PMID 21766168; (Intact tissue, Antibody, Electron Microscopy) PMID 23804514; (Intact tissue, Antibody, Electron Microscopy) PMID 27965545
- HIP1 (huntingtin interacting protein 1): (Intact tissue, Antibody, Electron Microscopy) PMID 16320245
- KCTD12 (potassium channel tetramerization domain containing 12): (Intact tissue, Antibody, Electron Microscopy) PMID 20400944; (Intact tissue, Antibody, Electron Microscopy) PMID 33913808
- KCTD16 (potassium channel tetramerization domain containing 16): (Intact tissue, Antibody, Electron Microscopy) PMID 20400944
- NAPEPLD (N-acyl phosphatidylethanolamine phospholipase D): (Intact tissue, Antibody, Electron Microscopy) PMID 24346263
- NRGN (neurogranin): (Intact tissue, Antibody, Electron Microscopy) PMID 19713936
- NTRK2 (neurotrophic receptor tyrosine kinase 2): (Intact tissue, Antibody, Electron Microscopy) PMID 10679783
- RGS7 (regulator of G protein signaling 7): (Intact tissue, Antibody, Electron Microscopy) PMID 27965545; (Intact tissue, Antibody, Electron Microscopy) PMID 23804514
- SNAP91 (synaptosome associated protein 91): (Intact tissue, Antibody, Electron Microscopy) PMID 15558718
- SYT1 (synaptotagmin 1): (Intact tissue, Cultured neurons, Antibody, Electron Microscopy, Microscopy) PMID 28686803

Further genes annotated to more specific terms (138):
- ABHD6 (abhydrolase domain containing 6, acylglycerol lipase)
- ADGRB1 (adhesion G protein-coupled receptor B1)
- ADGRL2 (adhesion G protein-coupled receptor L2)
- ADGRL3 (adhesion G protein-coupled receptor L3)
- ADORA1 (adenosine A1 receptor)
- ADORA2A (adenosine A2a receptor)
- ADRA1A (adrenoceptor alpha 1A)
- ADRA2A (adrenoceptor alpha 2A)
- ADRA2C (adrenoceptor alpha 2C)
- ADRB2 (adrenoceptor beta 2)
- ATP2B2
- C1QA (complement C1q A chain)
- C1QB (complement C1q B chain)
- C1QC (complement C1q C chain)
- CACNA1A (calcium voltage-gated channel subunit alpha1 A)
- CACNA1C (calcium voltage-gated channel subunit alpha1 C)
- CACNA1D (calcium voltage-gated channel subunit alpha1 D)
- CACNA1E (calcium voltage-gated channel subunit alpha1 E)
- CACNA1H (calcium voltage-gated channel subunit alpha1 H)
- CACNA2D1 (calcium voltage-gated channel auxiliary subunit alpha2delta 1)
- CACNG5 (calcium voltage-gated channel auxiliary subunit gamma 5)
- CADM1 (cell adhesion molecule 1)
- CADM2 (cell adhesion molecule 2)
- CANX (calnexin)
- CDH2 (cadherin 2)
- CDH9 (cadherin 9)
- CHRM1 (cholinergic receptor muscarinic 1)
- CHRM2 (cholinergic receptor muscarinic 2)
- CHRNA6 (cholinergic receptor nicotinic alpha 6 subunit)
- CHRNA7 (cholinergic receptor nicotinic alpha 7 subunit)
- CLCN3 (Cl-/H+ antiporter 3)
- CLMP (CXADR like cell adhesion molecule)
- CNR2 (cannabinoid receptor 2)
- CNTN1 (contactin 1)
- CNTN2 (contactin 2)
- CRKL (CRK like proto-oncogene, adaptor protein)
- CSPG5 (chondroitin sulfate proteoglycan 5)
- CTNNA2 (catenin alpha 2)
- DAGLA (diacylglycerol lipase alpha)
- DRD1 (dopamine receptor D1)
- DRD2 (dopamine receptor D2)
- DRD4 (dopamine receptor D4)
- EPHA4 (EPH receptor A4)
- EPHB2 (EPH receptor B2)
- FARP1 (FERM, ARH/RhoGEF and pleckstrin domain protein 1)
- FBXO2 (F-box protein 2)
- FLRT2 (fibronectin leucine rich transmembrane protein 2)
- FLRT3 (fibronectin leucine rich transmembrane protein 3)
- FXYD6 (FXYD domain containing ion transport regulator 6)
- GABBR1 (gamma-aminobutyric acid type B receptor subunit 1)
- GABBR2 (gamma-aminobutyric acid type B receptor subunit 2)
- GABRA5 (gamma-aminobutyric acid type A receptor subunit alpha5)
- GABRB3 (gamma-aminobutyric acid type A receptor subunit beta3)
- GABRD (gamma-aminobutyric acid type A receptor subunit delta)
- GABRE (gamma-aminobutyric acid type A receptor subunit epsilon)
- GABRR3 (gamma-aminobutyric acid type A receptor subunit rho3)
- GPER1 (G protein-coupled estrogen receptor 1)
- GRIA1 (glutamate ionotropic receptor AMPA type subunit 1)
- GRIA2 (glutamate ionotropic receptor AMPA type subunit 2)
- GRIA3 (glutamate ionotropic receptor AMPA type subunit 3)
- GRID1 (glutamate ionotropic receptor delta type subunit 1)
- GRIK2 (glutamate ionotropic receptor kainate type subunit 2)
- GRIK4 (glutamate ionotropic receptor kainate type subunit 4)
- GRIK5 (glutamate ionotropic receptor kainate type subunit 5)
- GRM1 (glutamate metabotropic receptor 1)
- GRM2 (glutamate metabotropic receptor 2)
- GRM3 (glutamate metabotropic receptor 3)
- GRM5 (glutamate metabotropic receptor 5)
- HCN1 (hyperpolarization activated cyclic nucleotide gated potassium channel 1)
- HTR2A (5-hydroxytryptamine receptor 2A)
- HTR3A (5-hydroxytryptamine receptor 3A)
- HTR7 (5-hydroxytryptamine receptor 7)
- ITGA3 (integrin subunit alpha 3)
- ITGA5 (integrin subunit alpha 5)
- ITGB1 (integrin subunit beta 1)
- ITGB4 (integrin subunit beta 4)
- KCNA1 (potassium voltage-gated channel subfamily A member 1)
- KCNA2 (potassium voltage-gated channel subfamily A member 2)
- KCNA3 (potassium voltage-gated channel subfamily A member 3)
- KCNA4 (potassium voltage-gated channel subfamily A member 4)
- KCNC1 (potassium voltage-gated channel subfamily C member 1)
- KCNC3 (potassium voltage-gated channel subfamily C member 3)
- KCNC4 (potassium voltage-gated channel subfamily C member 4)
- KCND2 (potassium voltage-gated channel subfamily D member 2)
- KCNJ2 (potassium inwardly rectifying channel subfamily J member 2)
- KCNJ4 (potassium inwardly rectifying channel subfamily J member 4)
- KCNN2 (potassium calcium-activated channel subfamily N member 2)
- KCNQ2 (potassium voltage-gated channel subfamily Q member 2)
- KCNQ3 (potassium voltage-gated channel subfamily Q member 3)
- KCNQ5 (potassium voltage-gated channel subfamily Q member 5)
- LPAR1 (lysophosphatidic acid receptor 1)
- LRRTM1 (leucine rich repeat transmembrane neuronal 1)
- LSAMP
- MAGI2
- MARCKS (myristoylated alanine rich protein kinase C substrate)
- NBEA (neurobeachin)
- NCAM1 (neural cell adhesion molecule 1)
- NRCAM (neuronal cell adhesion molecule)
- NRP1 (neuropilin 1)
- NRP2 (neuropilin 2)
- NTRK3 (neurotrophic receptor tyrosine kinase 3)
- OPRK1 (opioid receptor kappa 1)
- OPRM1 (opioid receptor mu 1)
- P2RX1 (purinergic receptor P2X 1)
- PCDH10 (protocadherin 10)
- PCDH17 (protocadherin 17)
- PCDH8 (protocadherin 8)
- PLXNB1 (plexin B1)
- PPP1R9B (protein phosphatase 1 regulatory subunit 9B)
- PRRT1 (proline rich transmembrane protein 1)
- PTCH1 (patched 1)
- RAC1 (Rac family small GTPase 1)
- SDC2 (syndecan 2)
- SEMA4D (semaphorin 4D)
- SEZ6L (seizure related 6 homolog like)
- SLC1A1 (solute carrier family 1 member 1)
- SLC1A6 (solute carrier family 1 member 6)
- SLC1A7 (solute carrier family 1 member 7)
- SLC6A1 (solute carrier family 6 member 1)
- SLC6A11 (solute carrier family 6 member 11)
- SLC6A3 (solute carrier family 6 member 3)
- SLC6A4 (solute carrier family 6 member 4)
- SLC6A6 (solute carrier family 6 member 6)
- SLC6A8 (solute carrier family 6 member 8)
- SLC6A9 (solute carrier family 6 member 9)
- SLC8A1 (solute carrier family 8 member A1)
- SLC8A2 (solute carrier family 8 member A2)
- SLC8A3 (solute carrier family 8 member A3)
- SLITRK1 (SLIT and NTRK like family member 1)
- SLITRK2 (SLIT and NTRK like family member 2)
- SLITRK3 (SLIT and NTRK like family member 3)
- STX4 (syntaxin 4)
- SUSD4 (sushi domain containing 4)
- TACR1 (tachykinin receptor 1)
- TENM2 (teneurin transmembrane protein 2)
- TRPC1 (transient receptor potential cation channel subfamily C member 1)
- TRPV1 (transient receptor potential cation channel subfamily V member 1)
- VWC2 (von Willebrand factor C domain containing 2)

Synaptic term: postsynaptic membrane
Identifier: GO:0045211
Parent terms: under postsynapse
Child terms with annotated genes: anchored component of postsynaptic membrane (6); extrinsic component of postsynaptic membrane (12); integral component of postsynaptic membrane (120)
